microRNA set: endochondral ossification (GO:0001958)
Species: Rattus norvegicus
Database: miEAA, GO Annotations indirect mature

microRNAs (2):
- rno-miR-29b-3p
- rno-miR-503-5p
